# site of double-strand break (GO:0035861)

Organism: Mus musculus
Source: miEAA, GO Annotations indirect mature

microRNAs (98):
- mmu-miR-1192
- mmu-miR-1195
- mmu-miR-1199-5p
- mmu-miR-1264-3p
- mmu-miR-129-1-3p
- mmu-miR-129-2-3p
- mmu-miR-129-5p
- mmu-miR-136-5p
- mmu-miR-138-5p
- mmu-miR-140-5p
- mmu-miR-141-3p
- mmu-miR-149-5p
- mmu-miR-15a-5p
- mmu-miR-15b-5p
- mmu-miR-16-5p
- mmu-miR-17-5p
- mmu-miR-181a-5p
- mmu-miR-1843a-5p
- mmu-miR-185-5p
- mmu-miR-1896
- mmu-miR-1907
- mmu-miR-1931
- mmu-miR-1943-5p
- mmu-miR-195a-5p
- mmu-miR-1971
- mmu-miR-1981-5p
- mmu-miR-19b-3p
- mmu-miR-1b-5p
- mmu-miR-200a-3p
- mmu-miR-20a-5p
- mmu-miR-223-3p
- mmu-miR-24-3p
- mmu-miR-26a-5p
- mmu-miR-290a-5p
- mmu-miR-292a-5p
- mmu-miR-297a-5p
- mmu-miR-298-5p
- mmu-miR-301b-3p
- mmu-miR-3064-5p
- mmu-miR-3065-5p
- mmu-miR-3068-5p
- mmu-miR-3071-5p
- mmu-miR-3074-2-3p
- mmu-miR-3085-3p
- mmu-miR-3087-3p
- mmu-miR-3089-5p
- mmu-miR-30e-5p
- mmu-miR-3110-5p
- mmu-miR-322-5p
- mmu-miR-328-3p
- mmu-miR-329-3p
- mmu-miR-331-3p
- mmu-miR-335-5p
- mmu-miR-337-3p
- mmu-miR-340-5p
- mmu-miR-342-3p
- mmu-miR-3470b
- mmu-miR-3473a
- mmu-miR-3473c
- mmu-miR-34b-5p
- mmu-miR-362-3p
- mmu-miR-362-5p
- mmu-miR-377-3p
- mmu-miR-425-5p
- mmu-miR-451a
- mmu-miR-466f-3p
- mmu-miR-466i-3p
- mmu-miR-466m-3p
- mmu-miR-466o-3p
- mmu-miR-466q
- mmu-miR-486a-5p
- mmu-miR-486b-5p
- mmu-miR-493-3p
- mmu-miR-495-3p
- mmu-miR-497a-5p
- mmu-miR-503-5p
- mmu-miR-5101
- mmu-miR-5119
- mmu-miR-5125
- mmu-miR-541-5p
- mmu-miR-590-3p
- mmu-miR-669b-5p
- mmu-miR-669n
- mmu-miR-686
- mmu-miR-693-3p
- mmu-miR-694
- mmu-miR-709
- mmu-miR-717
- mmu-miR-742-3p
- mmu-miR-758-3p
- mmu-miR-763
- mmu-miR-7a-5p
- mmu-miR-7b-5p
- mmu-miR-804
- mmu-miR-876-5p
- mmu-miR-882
- mmu-miR-9-5p
- mmu-miR-99a-5p
